Organism: Homo sapiens
Source: miEAA, miRPathDB GO Biological process mature

microRNAs (5):
- hsa-miR-133b
- hsa-miR-144-3p
- hsa-miR-184
- hsa-miR-224-5p
- hsa-miR-29b-3p

microRNA set: regulation of lamellipodium assembly
